Organism: Homo sapiens
Source: MSigDB 2026.2.Hs, GO biological process

Members (126):
- GSK3A (glycogen synthase kinase 3 alpha)
- USP9X (ubiquitin specific peptidase 9 X-linked)
- FOXF2 (forkhead box F2)
- DET1 (DET1 partner of COP1 E3 ubiquitin ligase)
- PIAS1 (protein inhibitor of activated STAT 1)
- PAQR3 (progestin and adipoQ receptor family member 3)
- PABIR1 (PP2A Aalpha (PPP2R1A) and B55A (PPP2R2A) interacting phosphatase regulator 1)
- ZER1 (zyg-11 related cell cycle regulator)
- CDK2 (cyclin dependent kinase 2)
- AXIN2 (axin 2)
- CDC20 (cell division cycle 20)
- EIF3H (eukaryotic translation initiation factor 3 subunit H)
- PLK1 (polo like kinase 1)
- DESI1 (desumoylating isopeptidase 1)
- KEAP1 (kelch like ECH associated protein 1)
- HSPA1B (heat shock protein family A (Hsp70) member 1B)
- HAMP (hepcidin antimicrobial peptide)
- HSP90AB1 (heat shock protein 90 alpha family class B member 1)
- GLMN (glomulin)
- AKT1 (AKT serine/threonine kinase 1)
- PHF20L1 (PHD finger protein 20 like 1)
- SOCS4 (suppressor of cytokine signaling 4)
- MTOR (mechanistic target of rapamycin kinase)
- RNF180 (ring finger protein 180)
- CBFA2T3 (CBFA2/RUNX1 partner transcriptional co-repressor 3)
- HECTD1 (HECT domain E3 ubiquitin protein ligase 1)
- CSNK2A2 (casein kinase 2 alpha 2)
- SET (SET nuclear proto-oncogene)
- PABIR2 (PABIR family member 2)
- GABARAP (GABA type A receptor-associated protein)
- CAMLG (calcium modulating ligand)
- RACK1 (receptor for activated C kinase 1)
- USP26 (ubiquitin specific peptidase 26)
- STK33 (serine/threonine kinase 33)
- FZR1 (fizzy and cell division cycle 20 related 1)
- BAG6 (BAG cochaperone 6)
- RYBP (RING1 and YY1 binding protein)
- KLHL40 (kelch like family member 40)
- PARK7 (Parkinsonism associated deglycase)
- DAB2 (DAB adaptor protein 2)
- RAD23A (RAD23 nucleotide excision repair protein A)
- PRICKLE1 (prickle planar cell polarity protein 1)
- STUB1 (STIP1 homology and U-box containing protein 1)
- PRKN (parkin RBR E3 ubiquitin protein ligase)
- SIRT2 (sirtuin 2)
- PABIR3 (PABIR family member 3)
- XPO1 (exportin 1)
- CSNK1A1 (casein kinase 1 alpha 1)
- CSNK1D (casein kinase 1 delta)
- TAF1 (TATA-box binding protein associated factor 1)
- UBQLN4 (ubiquilin 4)
- DVL1 (dishevelled segment polarity protein 1)
- FHIT (fragile histidine triad diadenosine triphosphatase)
- CSNK2A1 (casein kinase 2 alpha 1)
- TRIB2 (tribbles pseudokinase 2)
- CCDC6 (coiled-coil domain containing 6)
- RAD23B (RAD23 nucleotide excision repair protein B)
- NUB1 (negative regulator of ubiquitin like proteins 1)
- GNA12 (G protein subunit alpha 12)
- LRRK2 (leucine rich repeat kinase 2)
- TRIB1 (tribbles pseudokinase 1)
- MAPK9 (mitogen-activated protein kinase 9)
- NKD2 (NKD inhibitor of Wnt signaling pathway 2)
- SUMO2 (small ubiquitin like modifier 2)
- UCHL5 (ubiquitin C-terminal hydrolase L5)
- GSK3B (glycogen synthase kinase 3 beta)
- PSEN1 (presenilin 1)
- SUMO1 (small ubiquitin like modifier 1)
- VCP (valosin containing protein)
- ZYG11B (zyg-11 family member B, cell cycle regulator)
- UFL1 (UFM1 specific ligase 1)
- TF (transferrin)
- CDC20B (cell division cycle 20B)
- TTC36 (tetratricopeptide repeat domain 36)
- DDA1 (DET1 and DDB1 associated 1)
- CCAR2 (cell cycle and apoptosis regulator 2)
- SOCS5 (suppressor of cytokine signaling 5)
- PLK3 (polo like kinase 3)
- FBXW8 (F-box and WD repeat domain containing 8)
- COP1 (COP1 E3 ubiquitin ligase)
- CEBPA (CCAAT enhancer binding protein alpha)
- HSPBP1 (HSPA (Hsp70) binding protein 1)
- TRIB3 (tribbles pseudokinase 3)
- PANO1 (proapoptotic nucleolar protein 1)
- CLU (clusterin)
- ARHGAP5-AS1 (ARHGAP5 antisense RNA 1 (head to head))
- N4BP1 (NEDD4 binding protein 1)
- KAT2A (lysine acetyltransferase 2A)
- DDRGK1 (DDRGK domain containing 1)
- RCHY1 (ring finger and CHY zinc finger domain containing 1)
- NOP53 (NOP53 ribosome biogenesis factor)
- CSNK2B (casein kinase 2 beta)
- COMMD1 (copper metabolism domain containing 1)
- BAG5 (BAG cochaperone 5)
- HSPA1A (heat shock protein family A (Hsp70) member 1A)
- DNAJB2 (DnaJ heat shock protein family (Hsp40) member B2)
- ELOB (elongin B)
- RBX1 (ring-box 1)
- ARAF (A-Raf proto-oncogene, serine/threonine kinase)
- WAC (WW domain containing adaptor with coiled-coil)
- STYX (serine/threonine/tyrosine interacting protein)
- MAP1A (microtubule associated protein 1A)
- CBX4 (chromobox 4)
- TLK2 (tousled like kinase 2)
- USP7 (ubiquitin specific peptidase 7)
- UBXN1 (UBX domain protein 1)
- FBXO32 (F-box protein 32)
- RPL11 (ribosomal protein L11)
- USP5 (ubiquitin specific peptidase 5)
- BBS7 (Bardet-Biedl syndrome 7)
- MDM2 (MDM2 proto-oncogene)
- GIPC1 (GIPC PDZ domain containing family member 1)
- RFPL1 (ret finger protein like 1)
- OGT (O-linked N-acetylglucosamine (GlcNAc) transferase)
- HFE (homeostatic iron regulator)
- PSMD10 (proteasome 26S subunit, non-ATPase 10)
- TRIM39 (tripartite motif containing 39)
- SIRT6 (sirtuin 6)
- SIRT1 (sirtuin 1)
- SMAD7 (SMAD family member 7)
- ZNF418 (zinc finger protein 418)
- SH3RF2 (SH3 domain containing ring finger 2)
- CSNK1E (casein kinase 1 epsilon)
- TAF9 (TATA-box binding protein associated factor 9)
- AXIN1 (axin 1)
- USP38 (ubiquitin specific peptidase 38)

Gene set: GOBP_REGULATION_OF_PROTEASOMAL_UBIQUITIN_DEPENDENT_PROTEIN_CATABOLIC_PROCESS
regulation of proteasomal ubiquitin-dependent protein catabolic process
Exact source: GO:0032434
